Transcription factor: MNX1 (motor neuron and pancreas homeobox 1)
Species: Homo sapiens
Database: ChEA3 tissue library, cervix
Content: genes co-expressed with the factor in samples of this tissue

Co-expressed genes (300):
ADAMTSL5, METTL26, SLC25A22, ADM5, C6orf136, CBX8, STRA13, CCNO, EFNA2, UNC119, ZGLP1, KREMEN2, NR2F6, MRPL38, CBX2, FBXL15, TLX3, RTN4R, MRPL23, ANKRD13B, FAM174C, MMP15, ZNF628, GRIN1, SLC25A39,
CLDND2, BARX1, FBXL16, RTN4RL2, ATG4D, TEAD4, TRABD, ADAT3, ZNF296, REPIN1, MLF2, AMH, PRR7, MIF, SOX18, RPRM, DCXR, DCAF15, OTX1, CTU1, MRPL4, DLX3, RP11-80H5.5, CAMK2N2, CBX4,
TMUB1, EPOP, DUSP9, LDHD, RNF126, PDXP, PCSK4, MAP2K7, PEMT, POLRMTP1, GCAT, UBE2O, MCAT, DDX54, KMT5C, C19orf73, EMC6, MRPS34, CASKIN2, RP11-313M3.1, NICOL1, AMHR2, PLPPR2, MPV17L2, RHBDL1,
INPP5J, ETV2, SAP25, PDE6G, CTXN1, DDA1, CAMSAP3, RASSF7, YIF1B, ICAM5, CDC34, ALG3, WBP2, ISL2, SDF2L1, AC112497.1, DNAAF3, FAM131C, TNK1, HEY2, CCDC137, PGP, TMEM160, RP1-169K13.3, NKX2-8,
FOXO6, IGSF8, SNCG, LRRC26, SELENOO, TSEN54, ANO8, ABCD1, ATP6V0C, ACD, MLST8, ZNF653, MAP3K10, MIR1199, CCDC116, NR1H2, PNPLA2, ROGDI, HOXC6, FAM222A, CTAG2, GRIN2D, DNMT3B, ZNF598, C1QTNF12,
FSTL3, HOXC9, SYNGR3, PWWP2B, AUP1, IRF2BP1, RP11-342M3.2, MAP1S, RP11-540D14.8, IMPDH1, DECR2, MEIOSIN, GPS1, BORCS6, SHD, CALY, CDR2L, NAA38, COMTD1, SCYL1, REXO1, ATN1, TRIP6, ZNF579, NSMF,
AKT1S1, FAM171A2, USP2, MEF2B, ERF, AC129492.1, ITPKA, MRPS12, BGLAP, SSBP4, LTBR, CCER2, DRD4, EFNA3, RPLP2, MATK, PELP1, SOX12, ORAI1, TTC9B, CRYBB3, RAC3, NAA80, PYCR1, HSD17B1P1,
UBE2M, TESC, SBK2, LRFN1, GADD45GIP1, FAM78A, XAB2, CITED4, IRX3, ACADS, DEAF1, ASIC3, CEBPA, GDPD3, ABHD8, SDHAF1, UBALD1, CHCHD10, ZNF837, PIERCE1, CPLX1, DUSP8, MRPL34, FRS3, ALKBH7,
ZNF213, DLX4, FCHO1, KLF18, B4GALT3, MRPL12, MPND, CACTIN, REEP6, CPTP, TMCC2, FZD9, MADCAM1, S1PR5, RAB40C, HSPB7, RPL36, PKDCC, GALK1, IDH3G, CFL1P5, ASPNAT, GJD3, TUFM, GAS2L1,
THOP1, NKX2-1, SNAPC2, UNK, MAFA, DDX41, PRRT1, HYAL3, TSR3, AXIN1, MRPL41, RNF44, HOXC13, TMEM259, AL034550.1, WDR18, ZNRF2P1, CXXC1, ABTB2, MCIDAS, ARHGDIA, SETD1A, HPD, CKB, NME4,
HMG20B, ZIC2, TRIM47, RHOV, GRINA, AC006011.4, STX10, CCDC61, CBFA2T3, RRP1, RTL8A, CYBA, PRICKLE3, KRTAP5-1, PPAN, SF3A2, PAQR4, SEMA3B, CLIC3, PTBP1, FDXR, NLRX1, TIMM13, VKORC1, LYPD3,
PIH1D1, PEX14, AGAP3, PCGF2, WNT6, NDUFAF3, B4GALT2, CSAG4, PRR14, HIC2, ENTREP3, PODXL2, RTN2, TESK1, RP11-736N17.11, FLYWCH2, RPUSD1, FZD2, MAPK7, MED25, OGFR, NMRAL1, TMEM147, GFY, SLC25A1
